# MSX1 (msh homeobox 1)

Organism: Homo sapiens
Source: ChEA3 tissue library, muscle
Content: genes co-expressed with the factor in samples of this tissue

Co-expressed genes (300):
SCUBE1, HAUS5, SH3BP1, WNT3, PDGFA, GPR35, SULT1A1, MSI1, HMGN1P14, BCDIN3D, PRMT2IP, GPR85, TNF, UBTFL9, TFAP2C, SNAI1, RPS3AP46, NUAK2, PRAC1, PRAC2, MC1R, MTHFD2P1, RPGRIP1, ELAVL3, REEP4,
CELF5, MRGBP, MCHR1, NR0B1, USP27X, RP11-350G24.2, GPR3, AC091493.1, CCDC33, PAX2, RCC1, FSCN1, CYCSP35, COL26A1, TVP23C-CDRT4, PSG2, CD47, MINAR2, SPRY4, TTLL4, NOB1, TTLL5, SNRPA, RP11-43P5.1, LIN28B,
SLC25A22, CELSR3, TGFB1, OR8B5P, YRDC, LBX2, CELF4, TLX1, PHKG2, GATA2, HOXB8, RNASEH2B, AMPD2, DLL3, SACK1G, WDR43, GTF3C2, RPL13, MON1B, FABP5P3, PRR35, CTD-2574D22.6, SALL4, RPS15, AC241585.1,
URAD, DDX39A, REM2, DPPA4, GMFB, KRTAP5-4, TUBA4B, IL11, PPM1N, GNG2, FOXO3B, LIN28A, MATN1, GFRA3, RCE1, FAM163B, ENTR1, DLX2, KLLN, FFAR2, CBARP, ASB6, LRAT, SP6, SLC25A48,
MEX3D, CARMIL2, RP11-495P10.9, TLE3, GCM1, RP11-93O17.2, MRPS2, CNIH2, NEDD9, TGFBR3L, GLYCTK, ALX3, HOXA1, TNFRSF13C, FAM86HP, RNF26, RP11-428P16.3, DNMT3B, ADRB1, RP11-480O10.2, RIPOR1, RP11-566K11.2, MBOAT7, HNRNPCP2, GPN1,
EIF4A1, APBA2, ODF2, KTI12, RAVER1, SORD2P, PRSS3, HGS, FBXL19, FKBP4, FERD3L, PPRC1, SLC25A24P1, IMPDH1, PRPF31, ALG3, ATXN2L, HNRNPL, AMMECR1L, ATP6V1C2, DLX1, CENPN, PCED1B, FADD, KCNK5,
SF3A2, PTBP1, REN, IGHVII-44-2, IGDCC3, TTC39C, AURKB, OVOL1, FAM86B1, NT5DC2, SLC39A2, KXD1, SRGAP2B, SLX1A, RUNX3, GARIN4, CHST5, PRMT5, SPEM1, POLR1E, RPS10, ATG101, HMGA1, MAD2L2, ZBTB45,
LIMD2, ST13P4, CENPV, HNF1B, MGAT5B, BAHD1, PPP1R35, ZNF57, EPOP, SLC50A1, SPNS1, ZDHHC18, E2F4, FAM86EP, TTLL12, EFR3B, CADM1, KLHL17, SEPTIN6, FURIN, LTB4R, TCF3, NCALD, SLC25A1P5, TUBA1C,
ALKBH6, MIER2, HNRNPA1P22, DUSP6, SAPCD2, MAZ, GBGT1, ORC1, GFER, CDX2, ZNF598, MTA1, TMEM184B, ZCCHC18, SALL3, AGAP7P, CDCA7, UNC119B, SMPD4, CCNF, RPL18A, RP11-325P15.2, PCBP2, TOMM40, RPS10P28,
FAM86B2, GALR2, TBC1D26, RP11-134G8.6, C20orf204, CAD, ANP32BP1, RCC2, C18orf54, TTLL8, CCDC86, PUSL1, NIFKP4, RP11-763B22.3, CYP2S1, ASTL, GAPDHS, PARD6B, SELENOV, ATF3, ADAT3, NLE1, MYG1, RPL37A, TBX3,
FNDC11, PRKD2, HMGN2P10, FSD1, UBE2S, LRRC8A, ETV4, IER5L, RP11-752G15.4, EXO5, DUSP2, SERHL2, EEF2KMT, AGBL5, SETP16, KLF16, FBL, SP9, NBPF4, RP11-727A23.1, RPL13P2, CSNK1G2, GRIN2D, NUP188, NME2,
DHX34, SMARCD1, BLMH, HDAC3, PRR7, CDH24, RELB, ANP32B, GPAA1, HNRNPA1P57, ETNK2, TMEM59L, GATAD2A, PPIE, PYY2, SULT1A3, TRGV3, RP11-453E17.3, RP11-64D22.5, GARIN5B, RP11-473P24.2, RPL23AP2, TEX13B, EFNA2, TNFSF9
